Gene list: map kinase kinase activity
Species: Homo sapiens
Database: Harmonizome dataset GO Molecular Function Annotations 2015
Description: Catalysis of the concomitant phosphorylation of threonine (T) and tyrosine (Y) residues in a Thr-Glu-Tyr (TEY) thiolester sequence in a MAP kinase (MAPK) substrate. (Gene Ontology, GO_0004708)
Link: http://amigo.geneontology.org/amigo/term/GO:0004708
Set type: molecular function

Genes (22):
SBK2 MAP3K9 MAPKAPK3 PAK3 MAP2K2 LRRK2 MAP2K7 MAP2K5 MAP2K6 MAPKAPK5 NEK1 MAP2K3 MAP3K2 MAPK14 MAP2K1 MAPK10 MAP3K3 MAP3K14 MAP3K1 MAP3K7 MAP2K4 MAP3K4
